Organism: Caenorhabditis elegans
Source: Alliance of Genome Resources disease annotations
Evidence codes: IEA electronic annotation

Associated genes (4):
- bet-1 (Bromodomain-containing protein bet-1): implicated via orthology, IEA based on BRDT (Hsa)
- F20D6.9 (Histone H2A/H2B/H3 domain-containing protein): implicated via orthology, IEA based on CSE4 (Sce)
- taf-7.1 (TAFII55 protein conserved region domain-containing protein): implicated via orthology, IEA based on TAF7 (Sce)
- taf-7.2 (TAFII55 protein conserved region domain-containing protein): implicated via orthology, IEA based on TAF7 (Sce)

Further genes annotated to more specific terms (4):
- B0495.5 (thioredoxin domain-containing protein)
- mxl-2 (Max-like protein homolog 2)
- pph-4.1 (Serine/threonine-protein phosphatase 4 catalytic subunit 1)
- pph-4.2 (Serine/threonine-protein phosphatase 4 catalytic subunit 2)

Disease: oligospermia
A male fertility issue defined as a low sperm concentration in the ejaculate.
Identifier: DOID:14228
Synonyms: hypospermatogeneses; hypospermatogenesis; Low Sperm Count; low sperm counts; oligozoospermia
Parent terms: is a male infertility
Child terms with annotated genes: oligoasthenoteratozoospermia (4)
